Organism: Homo sapiens
Source: ChEA3 tissue library, urinary
Content: genes co-expressed with the factor in samples of this tissue

Co-expressed genes (300):
SMIM13 KLHL11 ZNF473 TWNK TTI1 PTPDC1 RINT1 POLR3F ZBTB26 ZNF367 NOP56 GTF3C4 RP11-438J1.1 HSPA9 WAPL SMG8 ETF1 HASPIN USP1 XRN2 FAF2 PPP4R3A TAF5 ZBED4 CRNKL1
FASTKD5 TRMT6 GPR180 ALKBH8 CEP120 RBM12 SIX4 FIGNL1 AFG2B SOCS4 NKRF GCC1 PRELID3B ZUP1 RBM27 CCNT1 ZFR CUL1 VN1R108P EXO1 GPRIN1 RLIM NOC3L DDX31 CKAP5
URB2 IPO7 IFRD1 CSE1L IARS1 FBXO30 ZNF646 ZNF317 ZW10 TYW2 ZNF239 IGSF9B MSANTD4 HSPA8P9 RNF139 GEMIN5 TGDS MGME1 ZNF749 NUP205 PLK4 RABEP1 ZNF887P SYNCRIP ZSWIM3
HMGXB3 MAK16 TMEM170B THAP12 FAM199X KRT8P7 CDCA2 MTCL3 JADE3 CCDC15 HNRNPLP1 AMER1 SPTY2D1 ZBED8L GPAM HEATR6 DCLRE1A DEPDC1 ZBTB2 CCNE2 MASTL PLAA FEM1B DBF4 BORA
INTS13 RP11-424C20.2 WNT10B ASB7 TOPORS RPS4XP8 TASOR2 DHX37 ADNP2 VIRMA EEF1A1P1 NUP58 MRPS30 MRGBP SRP54 AC011530.4 LL0XNC01-221F2.2 VAPB CEP85 SIRT1 POLR1B CEBPG WIZP1 CDK5R1 USPL1
PCDHA14 RP11-293B20.2 JPH3 RANBP6 DSN1 MBLAC2 SRGAP2D LRFN1 PTPN11 BRPF1 ZZZ3 ABRAXAS2 ZBTB33 CHUK RGS9BP HSP90AA2P TRIM36 DCAF13P3 KIF4A FOXO3B ZNF280C ELP1 RPL3P12 ERCC6L RBAK
TCFL5 DDX21 BMI1 RPL7AP30 SENP3-EIF4A1 RP11-419L20.2 ORC5 CHML NUP98 NCAPG YY1 POLR3B CDC5L XPOT MACIR TLX3 GEMIN4 NEDD1 NUP153 E2F1 TPX2 SEC23B ZXDA NALF2 DPM1
LINC02693 RBM15 ZBTB39 RBL1 RP11-332G1.1 TOPBP1 TSR1 MKI67P1 CDK5R2 RPL9P18 UBQLN1 RPL3P8 RP11-378G13.2 EEF1A1P30 ZFP1 BCOR TMEFF1 MEX3B CTD-2319I12.3 WDR36 QSOX2 HSPA8P8 RGMB ABCE1 RPL4P5
HEATR1 CHD1 ZNF658B SENP3 DIS3 SLC35B4 INTS7 MCMBP MTERF3 ICE1 RP5-1107A17.2 RBM12B AC093698.1 MED26 RACGAP1 SMNDC1 FANCB H3P44 NPTX1 SPECC1L LONRF3 BRAP MAPRE1 POLR3A SLBP
PHF13 PGBD1 PURB RAB39A FBXL14 ABCF2 OTUD6B RAD23B RB1CC1 RP11-83J16.1 ATP1A3 CTB-88F18.2 FBXO45 E2F7 KBTBD6 GNL3 DDX20 NOLC1 ZNF184 TAF4B MED1 MAP3K7 GRPEL2 PPRC1 ADIPOR2
DDIAS MCTS2 FAM231B PARP1P1 CSTF2 ISL2 PHKA1 RC3H2 PRR7 MYBBP1A PRRT4 SMC4 FAM168B BEND4 CENPA PARP2 HAUS6 TIGD6 HMX1 ATAD2 ZNF77 PIK3R4 PCNA TMEM74 HBS1L
FBXO28 DHX34 XPO6 RP11-144L1.8 SLC7A1 ANAPC1 PRDX3P1 KPNA3 RP11-564D11.3 RFXAP CHD8 MTNAP1 KIF23 PRMT3 TOR1B CERS1 RAD21 WDR3 CNOT6LP1 PPP2R2A NCAPG2 NCR3LG1 TCAF1P1 TRIM37 ZBTB10

Transcription factor: GZF1 (GDNF inducible zinc finger protein 1)
